Organism: Rattus norvegicus
Source: Gene Ontology annotations
Aspect: molecular function
Evidence codes: IBA biological aspect of ancestor; IDA direct assay; IEA electronic annotation; IMP mutant phenotype; ISO sequence orthology; ISS sequence or structural similarity

Genes annotated directly (1):
- Dhfr: enables, IDA PMID:11502523; IDA (occurs in neuron) PMID:20424322; IDA PMID:25980602; IDA PMID:3970530; 5 more

GO term: dihydrofolate reductase activity
Catalysis of the reaction: 5,6,7,8-tetrahydrofolate + NADP+ = 7,8-dihydrofolate + NADPH + H+.
Identifier: GO:0004146
Synonyms: dihydrofolate reduction
Parent terms: is a oxidoreductase activity, acting on the CH-NH group of donors, NAD or NADP as acceptor
